Phenotype: Glomerulopathy
Organism: Homo sapiens
Source: Human Phenotype Ontology gene annotations
Inflammatory or noninflammatory diseases affecting the glomeruli of the nephron.
Identifier: HP:0100820
Synonyms: Diseased glomeruli
Parent terms: is a Abnormal renal glomerulus morphology

Genes with this phenotype in their diseases (41):
- ACSL4 (acyl-CoA synthetase long chain family member 4): Alport syndrome-intellectual disability-midface hypoplasia-elliptocytosis syndrome (ORPHA:86818, very frequent)
- AMMECR1 (AMMECR nuclear protein 1): Alport syndrome-intellectual disability-midface hypoplasia-elliptocytosis syndrome (ORPHA:86818, very frequent)
- APOE (apolipoprotein E): lipoprotein glomerulopathy (OMIM:611771)
- C4A (complement C4A (Chido/Rodgers blood group)): Behçet disease (ORPHA:117, occasional)
- CCR1 (C-C motif chemokine receptor 1): Behçet disease (ORPHA:117, occasional)
- CTLA4 (cytotoxic T-lymphocyte associated protein 4): Granulomatosis with polyangiitis (ORPHA:900, very frequent)
- DNASE1L3 (deoxyribonuclease 1L3): Hypocomplementemic urticarial vasculitis (ORPHA:36412, frequent)
- ELP1 (elongator acetyltransferase complex subunit 1): Familial dysautonomia (ORPHA:1764, occasional)
- ERAP1 (endoplasmic reticulum aminopeptidase 1): Behçet disease (ORPHA:117, occasional)
- FAS (Fas cell surface death receptor): Behçet disease (ORPHA:117, occasional)
- FN1 (fibronectin 1): Fibronectin glomerulopathy (ORPHA:84090, very frequent)
- FOXC2 (forkhead box C2): Lymphedema-distichiasis syndrome (ORPHA:33001, occasional)
- GLA (galactosidase alpha): Fabry disease (ORPHA:324, occasional)
- HLA-B (major histocompatibility complex, class I, B): Behçet disease (ORPHA:117, occasional)
- HLA-DPA1 (major histocompatibility complex, class II, DP alpha 1): Granulomatosis with polyangiitis (ORPHA:900, very frequent)
- HLA-DPB1 (major histocompatibility complex, class II, DP beta 1): Granulomatosis with polyangiitis (ORPHA:900, very frequent)
- HNF1B (HNF1 homeobox B): HNF1B-related autosomal dominant tubulointerstitial kidney disease (ORPHA:93111, occasional)
- IFNGR1 (interferon gamma receptor 1): Behçet disease (ORPHA:117, occasional)
- IL10 (interleukin 10): Behçet disease (ORPHA:117, occasional)
- IL12A (interleukin 12A): Behçet disease (ORPHA:117, occasional)
- IL12A-AS1 (IL12A antisense RNA 1): Behçet disease (ORPHA:117, occasional)
- IL23R (interleukin 23 receptor): Behçet disease (ORPHA:117, occasional)
- KCNE5 (potassium voltage-gated channel subfamily E regulatory subunit 5): Alport syndrome-intellectual disability-midface hypoplasia-elliptocytosis syndrome (ORPHA:86818, very frequent)
- KLRC4 (killer cell lectin like receptor C4): Behçet disease (ORPHA:117, occasional)
- LMNA (lamin A/C): Familial partial lipodystrophy, Dunnigan type (ORPHA:2348, occasional)
- LMNB2 (lamin B2): Acquired partial lipodystrophy (ORPHA:79087, occasional)
- LMX1B (LIM homeobox transcription factor 1 beta): Nail-patella-like renal disease (ORPHA:2613, very frequent)
- LPIN2 (lipin 2): Majeed syndrome (ORPHA:77297, occasional)
- MEFV (MEFV innate immunity regulator, pyrin): Behçet disease (ORPHA:117, occasional)
- MMACHC (metabolism of cobalamin associated C): Methylmalonic acidemia with homocystinuria, type cblC (ORPHA:79282, frequent)
- MTRR (5-methyltetrahydrofolate-homocysteine methyltransferase reductase): Methylcobalamin deficiency type cblE (ORPHA:2169, occasional)
- OCRL (OCRL inositol polyphosphate-5-phosphatase): Oculocerebrorenal syndrome of Lowe (ORPHA:534, very frequent)
- PRTN3 (proteinase 3): Granulomatosis with polyangiitis (ORPHA:900, very frequent)
- PSKH1 (protein serine kinase H1): cholestasis, progressive familial intrahepatic, 13 (OMIM:620962, 1/1)
- PTPN22 (protein tyrosine phosphatase non-receptor type 22): Granulomatosis with polyangiitis (ORPHA:900, very frequent)
- SCARB2 (scavenger receptor class B member 2): action myoclonus-renal failure syndrome (OMIM:254900)
- STAT4 (signal transducer and activator of transcription 4): Behçet disease (ORPHA:117, occasional)
- TLR4 (toll like receptor 4): Behçet disease (ORPHA:117, occasional)
- UBAC2 (UBA domain containing 2): Behçet disease (ORPHA:117, occasional)
- WAS (WASP actin nucleation promoting factor): Wiskott-Aldrich syndrome (ORPHA:906, occasional)
- WT1 (WT1 transcription factor): Frasier syndrome (ORPHA:347, obligate)
